Organism: Rattus norvegicus
Source: Rat Genome Database, Mammalian Phenotype annotations

Genes whose perturbation gives this phenotype (1):
- Themis (thymocyte selection associated): PMID:22275874

Phenotype: abnormal ileum morphology
any structural anomaly of the portion of the small intestine that extends from the jejunum to the colon
Identifier: MP:0002581
Parent terms: is a abnormal small intestine morphology
